Organism: Homo sapiens
Source: Harmonizome dataset DISEASES Text-mining Gene-Disease Association Evidence Scores
Set type: disease
Association: gene-disease associations from automated text-mining of biomedical literature
Measurement: association by text-mining

Genes (126):
BMPR2, PTGIR, ATL3, EDN1, SLC6A4, G6PC3, TGFB1, NPPA, EDNRA, ACVRL1, IGLV1-36, ACE, BMP4, SMAD6, PDE5A, EXOC2, IPO7, ADM, VWF, BMP2, RCN1, CKAP4, HOXB2, HOXB6, MAP2K5,
THBD, TFPI, GRP, PDE9A, TGFBR2, NOS3, NCR3, FBN1, RTN4, ADCY2, MME, PLAT, SMAD2, ERAS, CALCA, F8, PLG, ADRB2, CYP4A11, OSTM1, KAT8, TRPC6, ACTC1, FNDC3A, HOXA5,
TGFBR3, ID1, NPPB, BMP1, HMGB2, KNG1, ACTA2, SMAD4, TCIRG1, IKBKG, PPBP, CLCN7, LHB, GRAP2, ACVR2A, HOXB7, LIMK1, RFC2, DDAH1, BMP7, ATP6V0A2, PF4, CYP2J2, NDUFB9, ACVR1,
PDLIM1, ACE2, ARHGEF12, YME1L1, CCL3, F3, DYNLT1, MLX, CFL1, FBLIM1, SERPINC1, PDGFA, CYCS, FLNB, MAOA, GZMM, TRPC3, HLA-DRB1, HMGA2, CENPB, RACK1, ALOX5, SPINK5, PTGIS, GDF5,
KLF6, TNFRSF11A, RPSA, PROS1, KCNAB2, NDP, CASQ2, HTRA2, HLA-C, CYP2C8, CASQ1, HBA2, RYR2, STAT5A, ECE1, EPHX2, APEH, SERPINE1, STAT5B, CAV1, BMP6, NONO, VIP, REN, SCARB2,
GYPE

Set: chronic pulmonary heart disease
